# regulation of microglial cell activation

Organism: Mus musculus
Source: Gene Ontology annotations
Aspect: biological process
Evidence codes: IMP mutant phenotype; ISO sequence orthology

Any process that modulates the frequency, rate or extent of microglial cell activation.

Genes annotated directly (4):
- Atm (ataxia telangiectasia mutated): involved in, ISO
- Calhm2 (calcium homeostasis modulator family member 2): involved in, IMP PMID:34433553
- Hspa4 (heat shock protein family A (Hsp70) member 4): involved in, ISO
- Sphk1 (sphingosine kinase 1): involved in, IMP PMID:29662056

Further genes annotated to more specific terms (14):
- Kcnn4 (potassium intermediate/small conductance calcium-activated channel, subfamily N, member 4)
- Nr1d1 (nuclear receptor subfamily 1, group D, member 1)
- Tafa3 (TAFA chemokine like family member 3)
- Ttbk1 (tau tubulin kinase 1)
- Syt11 (synaptotagmin XI)
- Ctsc (cathepsin C)
- Ldlr (low density lipoprotein receptor)
- Stap1 (signal transducing adaptor family member 1)
- Cx3cl1 (C-X3-C motif chemokine ligand 1)
- Cst7 (cystatin F (leukocystatin))
- Trem2 (triggering receptor expressed on myeloid cells 2)
- Grn (granulin)
- Mmp8 (matrix metallopeptidase 8)
- Lrrk2 (leucine-rich repeat kinase 2)

Identifier: GO:1903978
Parent terms: is a regulation of macrophage activation; is a regulation of neuroinflammatory response
Regulates: regulates microglial cell activation
Child terms with annotated genes: negative regulation of microglial cell activation (7); positive regulation of microglial cell activation (8)
